Organism: Xenopus laevis
Source: Gene Ontology annotations
Aspect: biological process
Evidence codes: ISS sequence or structural similarity

Genes annotated directly (1):
- samhd1.L (SAM domain and HD domain 1 L homeolog): acts upstream of or within, ISS

GO term: dGTP catabolic process
The chemical reactions and pathways resulting in the breakdown of dGTP, guanosine triphosphate.
Identifier: GO:0006203
Synonyms: dGTP breakdown; dGTP catabolism; dGTP degradation
Parent terms: is a purine deoxyribonucleotide catabolic process; is a deoxyribonucleoside triphosphate catabolic process; is a purine deoxyribonucleoside triphosphate catabolic process; is a dGTP metabolic process
